oxidoreductase activity, acting on paired donors, with incorporation or reduction of molecular oxygen, reduced flavin or flavoprotein as one donor, and incorporation of one atom of oxygen
Arabidopsis thaliana, Gene Ontology annotations

Catalysis of an oxidation-reduction (redox) reaction in which hydrogen or electrons are transferred from reduced flavin or flavoprotein and one other donor, and one atom of oxygen is incorporated into one donor.

Identifier: GO:0016712
Parent terms: is a monooxygenase activity; is a oxidoreductase activity, acting on paired donors, with incorporation or reduction of molecular oxygen
Child terms with annotated genes: heme oxygenase (decyclizing) activity (6); squalene monooxygenase activity (7); sterol 14-demethylase activity (1); (+)-abscisic acid 8'-hydroxylase activity (5); trans-cinnamate 4-monooxygenase activity (1); flavonoid 3'-monooxygenase activity (1); ent-kaurenoic acid monooxygenase activity (2); ent-kaurene oxidase activity (1); pipecolic acid N-hydroxylase activity (1); carotene epsilon hydroxylase activity (1); thalianol hydroxylase activity (1); tryptophan N-monooxygenase activity (2); 22alpha-hydroxysteroid 23-monooxygenase activity (2); DMNT synthase activity (1); L-phenylalanine N-monooxygenase activity (1); brassinolide synthase activity (1); fraxetin 5-hydroxylase activity (1); indole-3-carbonyl nitrile 4-hydroxylase activity (1); fatty acid omega-hydroxylase activity (2); homomethionine N-monooxygenase activity (2); steroid 22S-hydroxylase activity (2)
Aspect: molecular function
Evidence codes: IBA biological aspect of ancestor; IDA direct assay; IEA electronic annotation

Genes annotated directly (2):
- TRX2 (thioredoxin 2): enables, IDA PMID:33946819
- AT3G61035 (Cytochrome P450 superfamily protein): enables, IBA

Genes annotated directly: enables, IEA (8):
CYP86A4, CYP86A2, CYP82C4, AT3G24200, CYP82C2, CYP86A8, CYP86A7, CYP82C3

Further genes annotated to more specific terms (40):
AT2G36690 AT5G24155 ATPXG2 ATS1 BR6OX2 C4H CYP51G1 CYP704B1 CYP707A1 CYP707A2 CYP707A3 CYP707A4 CYP708A2 CYP724A1 CYP79A2 CYP79B2 CYP79B3 CYP79F1 CYP79F2 CYP82G1 CYP86A1 CYP88A3 CYP90D1 DWF4 FMO1
GA3 HO2 HO3 HO4 KAO2 LUT1 ROT3 SQE2 SQE3 SQE6 SQP1 SQP2 TED4 TT7 XF1
